microRNA set: Osteosarcoma
Species: Homo sapiens
Database: miEAA, MNDR precursor

microRNAs (541):
hsa-let-7a-1, hsa-let-7a-2, hsa-let-7a-3, hsa-let-7b, hsa-let-7c, hsa-let-7d, hsa-let-7e, hsa-let-7f-1, hsa-let-7f-2, hsa-let-7g, hsa-let-7i, hsa-mir-1-1, hsa-mir-1-2, hsa-mir-100, hsa-mir-101-1, hsa-mir-101-2, hsa-mir-103a-1, hsa-mir-103a-2, hsa-mir-103b-1, hsa-mir-103b-2, hsa-mir-105-1, hsa-mir-105-2, hsa-mir-106a, hsa-mir-106b, hsa-mir-107,
hsa-mir-10a, hsa-mir-10b, hsa-mir-1179, hsa-mir-1180, hsa-mir-1181, hsa-mir-1183, hsa-mir-1184-1, hsa-mir-1202, hsa-mir-1207, hsa-mir-122, hsa-mir-1224, hsa-mir-1227, hsa-mir-1228, hsa-mir-1229, hsa-mir-1231, hsa-mir-1233-1, hsa-mir-1233-2, hsa-mir-1234, hsa-mir-1236, hsa-mir-124-1, hsa-mir-124-2, hsa-mir-124-3, hsa-mir-1245a, hsa-mir-1245b, hsa-mir-1246,
hsa-mir-1247, hsa-mir-1249, hsa-mir-1256, hsa-mir-1258, hsa-mir-125a, hsa-mir-125b-1, hsa-mir-125b-2, hsa-mir-126, hsa-mir-1266, hsa-mir-127, hsa-mir-1270, hsa-mir-1271, hsa-mir-1273c, hsa-mir-1275, hsa-mir-128-1, hsa-mir-128-2, hsa-mir-1285-1, hsa-mir-1285-2, hsa-mir-1286, hsa-mir-1287, hsa-mir-129-1, hsa-mir-129-2, hsa-mir-1290, hsa-mir-1293, hsa-mir-1296,
hsa-mir-1297, hsa-mir-1299, hsa-mir-1301, hsa-mir-1302-1, hsa-mir-1302-2, hsa-mir-1302-3, hsa-mir-1302-4, hsa-mir-1302-5, hsa-mir-1302-6, hsa-mir-1302-7, hsa-mir-1302-8, hsa-mir-1303, hsa-mir-1305, hsa-mir-130a, hsa-mir-130b, hsa-mir-132, hsa-mir-1322, hsa-mir-1323, hsa-mir-133a-1, hsa-mir-133a-2, hsa-mir-133b, hsa-mir-134, hsa-mir-135a-1, hsa-mir-135a-2, hsa-mir-135b,
hsa-mir-136, hsa-mir-137, hsa-mir-138-1, hsa-mir-138-2, hsa-mir-139, hsa-mir-140, hsa-mir-141, hsa-mir-142, hsa-mir-143, hsa-mir-144, hsa-mir-145, hsa-mir-1469, hsa-mir-146a, hsa-mir-146b, hsa-mir-1471, hsa-mir-147a, hsa-mir-147b, hsa-mir-148a, hsa-mir-148b, hsa-mir-149, hsa-mir-150, hsa-mir-151a, hsa-mir-151b, hsa-mir-152, hsa-mir-153-1,
hsa-mir-153-2, hsa-mir-154, hsa-mir-155, hsa-mir-15a, hsa-mir-15b, hsa-mir-16-1, hsa-mir-16-2, hsa-mir-17, hsa-mir-181a-1, hsa-mir-181a-2, hsa-mir-181b-1, hsa-mir-181b-2, hsa-mir-181c, hsa-mir-181d, hsa-mir-182, hsa-mir-1827, hsa-mir-183, hsa-mir-185, hsa-mir-186, hsa-mir-187, hsa-mir-188, hsa-mir-18a, hsa-mir-18b, hsa-mir-1908, hsa-mir-1909,
hsa-mir-190a, hsa-mir-190b, hsa-mir-191, hsa-mir-1915, hsa-mir-192, hsa-mir-193a, hsa-mir-193b, hsa-mir-194-1, hsa-mir-194-2, hsa-mir-195, hsa-mir-196a-1, hsa-mir-196a-2, hsa-mir-196b, hsa-mir-197, hsa-mir-1972-1, hsa-mir-198, hsa-mir-199a-1, hsa-mir-199a-2, hsa-mir-199b, hsa-mir-19a, hsa-mir-19b-1, hsa-mir-19b-2, hsa-mir-200a, hsa-mir-200b, hsa-mir-200c,
hsa-mir-202, hsa-mir-203a, hsa-mir-204, hsa-mir-205, hsa-mir-206, hsa-mir-208a, hsa-mir-208b, hsa-mir-20a, hsa-mir-20b, hsa-mir-21, hsa-mir-210, hsa-mir-211, hsa-mir-2110, hsa-mir-212, hsa-mir-214, hsa-mir-215, hsa-mir-216a, hsa-mir-216b, hsa-mir-217, hsa-mir-218-1, hsa-mir-218-2, hsa-mir-22, hsa-mir-221, hsa-mir-222, hsa-mir-223,
hsa-mir-224, hsa-mir-2355, hsa-mir-23a, hsa-mir-23b, hsa-mir-24-1, hsa-mir-24-2, hsa-mir-25, hsa-mir-26a-1, hsa-mir-26a-2, hsa-mir-26b, hsa-mir-27a, hsa-mir-27b, hsa-mir-28, hsa-mir-2861, hsa-mir-296, hsa-mir-297, hsa-mir-298, hsa-mir-299, hsa-mir-29a, hsa-mir-29b-1, hsa-mir-29b-2, hsa-mir-29c, hsa-mir-300, hsa-mir-301a, hsa-mir-301b,
hsa-mir-302a, hsa-mir-302b, hsa-mir-302c, hsa-mir-302d, hsa-mir-302e, hsa-mir-302f, hsa-mir-30a, hsa-mir-30b, hsa-mir-30c-1, hsa-mir-30c-2, hsa-mir-30d, hsa-mir-30e, hsa-mir-31, hsa-mir-3130-1, hsa-mir-3130-2, hsa-mir-3148, hsa-mir-3151, hsa-mir-3163, hsa-mir-3179-1, hsa-mir-3179-2, hsa-mir-3179-3, hsa-mir-3186, hsa-mir-3196, hsa-mir-32, hsa-mir-320a,
hsa-mir-320b-1, hsa-mir-320b-2, hsa-mir-320c-1, hsa-mir-320c-2, hsa-mir-320d-1, hsa-mir-320d-2, hsa-mir-320e, hsa-mir-323a, hsa-mir-323b, hsa-mir-324, hsa-mir-325, hsa-mir-326, hsa-mir-328, hsa-mir-329-1, hsa-mir-329-2, hsa-mir-330, hsa-mir-331, hsa-mir-335, hsa-mir-337, hsa-mir-338, hsa-mir-339, hsa-mir-33a, hsa-mir-33b, hsa-mir-340, hsa-mir-342,
hsa-mir-345, hsa-mir-34a, hsa-mir-34b, hsa-mir-34c, hsa-mir-361, hsa-mir-362, hsa-mir-363, hsa-mir-365a, hsa-mir-365b, hsa-mir-367, hsa-mir-369, hsa-mir-370, hsa-mir-371a, hsa-mir-372, hsa-mir-373, hsa-mir-374a, hsa-mir-374b, hsa-mir-375, hsa-mir-376a-1, hsa-mir-376a-2, hsa-mir-376b, hsa-mir-376c, hsa-mir-377, hsa-mir-378a, hsa-mir-378b,
hsa-mir-378c, hsa-mir-378d-1, hsa-mir-378d-2, hsa-mir-378e, hsa-mir-378f, hsa-mir-378g, hsa-mir-378h, hsa-mir-378i, hsa-mir-379, hsa-mir-381, hsa-mir-382, hsa-mir-383, hsa-mir-384, hsa-mir-3928, hsa-mir-3940, hsa-mir-409, hsa-mir-410, hsa-mir-411, hsa-mir-421, hsa-mir-422a, hsa-mir-423, hsa-mir-424, hsa-mir-425, hsa-mir-4257, hsa-mir-429,
hsa-mir-4306, hsa-mir-431, hsa-mir-432, hsa-mir-433, hsa-mir-4443, hsa-mir-448, hsa-mir-449a, hsa-mir-449b, hsa-mir-449c, hsa-mir-450a-1, hsa-mir-450a-2, hsa-mir-450b, hsa-mir-451a, hsa-mir-451b, hsa-mir-452, hsa-mir-454, hsa-mir-455, hsa-mir-483, hsa-mir-485, hsa-mir-486-1, hsa-mir-487a, hsa-mir-487b, hsa-mir-488, hsa-mir-489, hsa-mir-490,
hsa-mir-491, hsa-mir-492, hsa-mir-493, hsa-mir-494, hsa-mir-495, hsa-mir-497, hsa-mir-498, hsa-mir-499a, hsa-mir-499b, hsa-mir-500a, hsa-mir-500b, hsa-mir-501, hsa-mir-502, hsa-mir-503, hsa-mir-504, hsa-mir-505, hsa-mir-506, hsa-mir-507, hsa-mir-508, hsa-mir-509-1, hsa-mir-509-2, hsa-mir-509-3, hsa-mir-510, hsa-mir-511, hsa-mir-512-1,
hsa-mir-512-2, hsa-mir-513a-1, hsa-mir-513a-2, hsa-mir-513b, hsa-mir-513c, hsa-mir-514a-1, hsa-mir-514a-2, hsa-mir-514a-3, hsa-mir-515-1, hsa-mir-515-2, hsa-mir-516a-1, hsa-mir-516a-2, hsa-mir-516b-1, hsa-mir-516b-2, hsa-mir-517a, hsa-mir-517c, hsa-mir-518a-1, hsa-mir-518a-2, hsa-mir-518c, hsa-mir-518e, hsa-mir-518f, hsa-mir-519a-1, hsa-mir-519a-2, hsa-mir-519b, hsa-mir-519c,
hsa-mir-519d, hsa-mir-519e, hsa-mir-520a, hsa-mir-520b, hsa-mir-520c, hsa-mir-520d, hsa-mir-520e, hsa-mir-520f, hsa-mir-520g, hsa-mir-521-1, hsa-mir-521-2, hsa-mir-522, hsa-mir-523, hsa-mir-524, hsa-mir-525, hsa-mir-526a-1, hsa-mir-526a-2, hsa-mir-526b, hsa-mir-527, hsa-mir-532, hsa-mir-539, hsa-mir-542, hsa-mir-543, hsa-mir-544a, hsa-mir-544b,
hsa-mir-545, hsa-mir-548a-1, hsa-mir-548a-2, hsa-mir-548a-3, hsa-mir-548b, hsa-mir-548c, hsa-mir-548d-1, hsa-mir-548d-2, hsa-mir-550a-1, hsa-mir-550a-2, hsa-mir-550a-3, hsa-mir-550b-1, hsa-mir-550b-2, hsa-mir-551a, hsa-mir-552, hsa-mir-561, hsa-mir-564, hsa-mir-567, hsa-mir-569, hsa-mir-570, hsa-mir-574, hsa-mir-577, hsa-mir-582, hsa-mir-583, hsa-mir-584,
hsa-mir-586, hsa-mir-589, hsa-mir-590, hsa-mir-591, hsa-mir-592, hsa-mir-593, hsa-mir-596, hsa-mir-598, hsa-mir-599, hsa-mir-600, hsa-mir-602, hsa-mir-603, hsa-mir-605, hsa-mir-608, hsa-mir-610, hsa-mir-612, hsa-mir-613, hsa-mir-614, hsa-mir-615, hsa-mir-616, hsa-mir-619, hsa-mir-621, hsa-mir-624, hsa-mir-625, hsa-mir-627,
hsa-mir-628, hsa-mir-629, hsa-mir-632, hsa-mir-635, hsa-mir-636, hsa-mir-637, hsa-mir-638, hsa-mir-640, hsa-mir-641, hsa-mir-642a, hsa-mir-642b, hsa-mir-645, hsa-mir-646, hsa-mir-650, hsa-mir-652, hsa-mir-654, hsa-mir-655, hsa-mir-657, hsa-mir-658, hsa-mir-659, hsa-mir-660, hsa-mir-661, hsa-mir-662, hsa-mir-663a, hsa-mir-663b,
hsa-mir-664a, hsa-mir-665, hsa-mir-668, hsa-mir-671, hsa-mir-675, hsa-mir-7-1, hsa-mir-7-2, hsa-mir-7-3, hsa-mir-708, hsa-mir-711, hsa-mir-718, hsa-mir-744, hsa-mir-758, hsa-mir-765, hsa-mir-766, hsa-mir-767, hsa-mir-769, hsa-mir-802, hsa-mir-873, hsa-mir-874, hsa-mir-885, hsa-mir-9-1, hsa-mir-9-2, hsa-mir-9-3, hsa-mir-922,
hsa-mir-92a-1, hsa-mir-92a-2, hsa-mir-92b, hsa-mir-93, hsa-mir-933, hsa-mir-938, hsa-mir-941-1, hsa-mir-941-3, hsa-mir-941-4, hsa-mir-942, hsa-mir-944, hsa-mir-95, hsa-mir-96, hsa-mir-98, hsa-mir-99a, hsa-mir-99b
